Organism: Caenorhabditis elegans
Source: Alliance of Genome Resources disease annotations
Evidence codes: IEA electronic annotation

Associated genes (1):
- polg-1 (DNA-directed DNA polymerase): implicated via orthology, IEA based on POLG (Hsa)

Disease: autosomal recessive progressive external ophthalmoplegia 1
A chronic progressive external ophthalmoplegia that has material basis in homozygous or compound heterozygous mutation in the POLG gene on chromosome 15q26.1.
Identifier: DOID:0111522
Synonyms: PEOB1; progressive external ophthalmoplegia with mitochondrial dna deletions, autosomal recessive 1
Parent terms: is a Progressive External Ophthalmoplegia with Mitochondrial DNA Deletions, Autosomal Recessive
